Organism: Bos taurus
Source: Gene Ontology annotations
Aspect: molecular function
Evidence codes: IEA electronic annotation; ISS sequence or structural similarity

Genes annotated directly (1):
- FHIT (fragile histidine triad diadenosine triphosphatase): enables, IEA; ISS

GO term: adenylylsulfatase activity
Catalysis of the reaction: 5'-adenylyl sulfate + H2O = AMP + 2 H+ + sulfate.
Identifier: GO:0047627
Synonyms: adenylylsulphatase activity
Parent terms: is a hydrolase activity, acting on acid anhydrides, in sulfonyl-containing anhydrides
